Organism: Homo sapiens
Source: Rat Genome Database Pathway Ontology annotations
Evidence codes: IEP expression pattern; TAS traceable author statement

Genes annotated directly (12):
- GOT2 (glutamic-oxaloacetic transaminase 2): TAS PMID:19826765
- HAAO (3-hydroxyanthranilate 3,4-dioxygenase): TAS PMID:25773161
- KYNU (kynureninase): TAS PMID:25773161
- KMO (kynurenine 3-monooxygenase): TAS PMID:25773161; TAS PMID:26589832
- KYAT3 (kynurenine aminotransferase 3): TAS PMID:19826765
- ACMSD (aminocarboxymuconate semialdehyde decarboxylase): TAS PMID:25773161
- IDO2 (indoleamine 2,3-dioxygenase 2): TAS PMID:25773161
- IDO1 (indoleamine 2,3-dioxygenase 1): IEP PMID:32369456; TAS PMID:25773161; TAS PMID:26186743
- AADAT (aminoadipate aminotransferase): TAS PMID:19826765
- TDO2 (tryptophan 2,3-dioxygenase): TAS PMID:25773161; TAS PMID:27072164
- AFMID (arylformamidase): TAS PMID:25773161
- KYAT1 (kynurenine aminotransferase 1): TAS PMID:19826765

Pathway: kynurenine metabolic pathway
Those enzymatic reactions involved in the synthesis, utilization or degradation of kynurenine, a product of tryptophan degradation pathway. Kynurenine and its metabolites play important roles in the nervous system and also in immunity.
Identifier: PW:0001282
Parent terms: is a tryptophan degradation pathway
